Organism: Caenorhabditis elegans
Source: Gene Ontology annotations
Aspect: biological process
Evidence codes: IEA electronic annotation; IMP mutant phenotype

Genes annotated directly (4):
- dpl-1 (Transcription factor dpl-1): involved in, IMP PMID:11463372
- hmg-3 (FACT complex subunit ssrp1-B): involved in, IMP PMID:30336114; IEA
- hmg-4 (FACT complex subunit SSRP1-A): involved in, IMP PMID:30336114; IEA
- spt-16 (FACT complex subunit spt-16): involved in, IMP PMID:30336114

Complexes and other annotated entities (2):
- FACT complex hmg-3 variant: involved in, IMP PMID:30336114
- FACT complex hmg-4 variant: involved in, IMP PMID:30336114

Further genes annotated to more specific terms (73):
air-2, apc-11, atx-2, atz-1, bir-1, cdc-14, cdc-25.1, cdc-25.2, cdc-25.3, cdc-25.4, cdc-48.1, cdk-1, cdk-2, cdk-4, cki-1, csc-1, cul-2, cyb-3, cyd-1, cye-1, dbl-1, egl-44, egl-46, elc-1, emb-27,
erh-2, etc-1, fbf-1, fem-3, figl-1, gei-17, gfi-3, gld-2, gld-3, gld-4, him-17, knl-1, knl-3, mat-3, mog-2, ndc-80, nmad-1, npp-1, npp-20, oma-1, oma-2, pals-37, pid-3, polh-1, pph-6,
prg-1, pzf-1, rbx-1, rmh-1, rmif-2, rod-1, saps-1, scc-2, smk-1, spat-1, spd-5, spdl-1, such-1, syp-2, syx-4, szy-20, tofu-6, tost-1, ubxn-3, uri-1, zwl-1, zyg-1, zyg-11

GO term: positive regulation of cell cycle
Any process that activates or increases the rate or extent of progression through the cell cycle.
Identifier: GO:0045787
Synonyms: positive regulation of cell cycle progression; positive regulation of progression through cell cycle; up regulation of progression through cell cycle; up-regulation of progression through cell cycle; upregulation of progression through cell cycle
Parent terms: is a positive regulation of cellular process; is a regulation of cell cycle
Regulates: positively regulates cell cycle
Child terms with annotated genes: positive regulation of mitotic cell cycle (32); positive regulation of meiotic cell cycle (30); positive regulation of cell cycle process (60)
